# intracellular estrogen receptor signaling pathway (GO:0030520)

Organism: Mus musculus
Source: miEAA, GO Annotations indirect mature

microRNAs (69):
- mmu-miR-741-3p
- mmu-miR-1188-5p
- mmu-miR-1964-5p
- mmu-miR-466o-3p
- mmu-miR-709
- mmu-miR-204-5p
- mmu-miR-214-3p
- mmu-miR-3473a
- mmu-miR-3971
- mmu-miR-30e-5p
- mmu-miR-875-5p
- mmu-miR-669m-3p
- mmu-miR-3059-5p
- mmu-miR-15a-5p
- mmu-miR-882
- mmu-let-7b-5p
- mmu-miR-362-5p
- mmu-miR-1949
- mmu-miR-1264-3p
- mmu-miR-23a-3p
- mmu-miR-5114
- mmu-miR-369-3p
- mmu-miR-410-3p
- mmu-miR-125b-1-3p
- mmu-miR-298-5p
- mmu-miR-466l-3p
- mmu-miR-297b-3p
- mmu-miR-467g
- mmu-miR-466d-3p
- mmu-miR-344d-3p
- mmu-miR-511-3p
- mmu-miR-466f-3p
- mmu-miR-876-3p
- mmu-miR-128-3p
- mmu-miR-24-3p
- mmu-miR-501-5p
- mmu-miR-344e-3p
- mmu-miR-9-5p
- mmu-miR-26b-5p
- mmu-miR-140-5p
- mmu-miR-3110-5p
- mmu-miR-669f-3p
- mmu-miR-26a-5p
- mmu-miR-666-3p
- mmu-miR-3106-5p
- mmu-miR-340-5p
- mmu-miR-3102-3p
- mmu-miR-7b-5p
- mmu-miR-669d-5p
- mmu-miR-3093-5p
- mmu-miR-3092-3p
- mmu-miR-324-3p
- mmu-miR-374b-5p
- mmu-miR-211-5p
- mmu-miR-185-5p
- mmu-miR-466a-3p
- mmu-miR-466e-3p
- mmu-miR-425-5p
- mmu-miR-546
- mmu-miR-466m-3p
- mmu-miR-466n-3p
- mmu-miR-223-3p
- mmu-miR-136-5p
- mmu-miR-216a-5p
- mmu-miR-34b-5p
- mmu-miR-758-3p
- mmu-miR-5125
- mmu-miR-3473b
- mmu-miR-503-5p
